# GO0016874 ligase activity

Organism: Homo sapiens
Source: miEAA, miRWalk GO mature

microRNAs (86):
- hsa-miR-16-5p
- hsa-miR-10a-5p
- hsa-miR-375-3p
- hsa-let-7a-5p
- hsa-miR-92a-3p
- hsa-miR-101-3p
- hsa-miR-335-5p
- hsa-miR-26b-5p
- hsa-miR-877-3p
- hsa-miR-197-3p
- hsa-miR-106b-3p
- hsa-miR-374b-5p
- hsa-miR-146a-5p
- hsa-miR-196a-5p
- hsa-miR-24-3p
- hsa-miR-744-5p
- hsa-miR-330-5p
- hsa-miR-32-5p
- hsa-miR-20a-5p
- hsa-miR-33a-5p
- hsa-miR-17-5p
- hsa-miR-320a-3p
- hsa-miR-17-3p
- hsa-miR-26a-5p
- hsa-miR-193b-3p
- hsa-miR-124-3p
- hsa-miR-181a-5p
- hsa-miR-421
- hsa-miR-331-3p
- hsa-miR-615-3p
- hsa-miR-128-3p
- hsa-miR-93-5p
- hsa-miR-100-5p
- hsa-miR-941
- hsa-miR-31-5p
- hsa-miR-373-3p
- hsa-miR-423-3p
- hsa-miR-145-5p
- hsa-miR-21-5p
- hsa-miR-328-3p
- hsa-miR-186-5p
- hsa-let-7c-5p
- hsa-miR-455-3p
- hsa-miR-1301-3p
- hsa-miR-149-5p
- hsa-miR-132-3p
- hsa-miR-151a-5p
- hsa-miR-574-3p
- hsa-miR-18a-3p
- hsa-miR-125b-5p
- hsa-miR-103a-3p
- hsa-miR-324-5p
- hsa-miR-182-5p
- hsa-miR-27b-3p
- hsa-miR-93-3p
- hsa-miR-1180-3p
- hsa-miR-210-3p
- hsa-miR-18a-5p
- hsa-miR-1-3p
- hsa-miR-92b-3p
- hsa-miR-148a-3p
- hsa-miR-29c-3p
- hsa-miR-484
- hsa-miR-130b-5p
- hsa-miR-142-3p
- hsa-miR-15b-5p
- hsa-miR-7-5p
- hsa-let-7b-5p
- hsa-let-7g-5p
- hsa-miR-708-5p
- hsa-miR-151a-3p
- hsa-miR-877-5p
- hsa-miR-1229-3p
- hsa-miR-150-5p
- hsa-miR-155-5p
- hsa-miR-34a-5p
- hsa-miR-423-5p
- hsa-miR-296-3p
- hsa-let-7e-5p
- hsa-miR-183-5p
- hsa-miR-222-3p
- hsa-miR-324-3p
- hsa-miR-130b-3p
- hsa-miR-98-5p
- hsa-miR-99a-5p
- hsa-miR-122-5p
